Organism: Mus musculus
Source: miEAA, miRTarBase mature

microRNAs (21):
- mmu-miR-297b-5p
- mmu-miR-30e-5p
- mmu-miR-466k
- mmu-miR-466l-5p
- mmu-miR-210-3p
- mmu-miR-466n-5p
- mmu-miR-1192
- mmu-miR-669m-5p
- mmu-miR-466m-5p
- mmu-miR-297c-5p
- mmu-miR-324-3p
- mmu-miR-466d-5p
- mmu-miR-466j
- mmu-miR-3065-5p
- mmu-miR-297a-5p
- mmu-miR-495-3p
- mmu-miR-741-3p
- mmu-miR-466i-5p
- mmu-miR-466h-5p
- mmu-miR-17-5p
- mmu-miR-696

microRNA set: Ncam1
